Organism: Drosophila melanogaster
Source: FlyEnrichr library GO Biological Process 2018
Set type: genes annotated to a Gene Ontology biological process

Genes (10):
Dscam1 esn fry PlexB Rho1 Sema2b stan trc tutl Vang

Gene set: dendrite self-avoidance (GO:0070593)
